Organism: Homo sapiens
Source: DisGeNET, all sources
Class: Disease or Syndrome

Score below 0.1, mostly text-mined (6):
- TNF (tumor necrosis factor)
- CCL4 (C-C motif chemokine ligand 4)
- TNFAIP3 (TNF alpha induced protein 3)
- CCL4L2 (C-C motif chemokine ligand 4 like 2)
- IL23R (interleukin 23 receptor)
- CCL4L1 (C-C motif chemokine ligand 4 like 1)

Disease: Fuchs' syndrome
UMLS: C0544015
